Organism: Mus musculus
Source: Gene Ontology annotations
Aspect: molecular function
Evidence codes: IDA direct assay; IEA electronic annotation; ISO sequence orthology; ISS sequence or structural similarity

Genes annotated directly (6):
- Chst15 (carbohydrate sulfotransferase 15): enables, ISS; IEA; ISO
- Sult1a1 (sulfotransferase family 1A, phenol-preferring, member 1): enables, ISS; ISO
- Sult1c1 (sulfotransferase family, cytosolic, 1C, member 1): enables, IEA; ISO
- Sult2a1 (sulfotransferase family 2A, dehydroepiandrosterone (DHEA)-preferring, member 1): enables, ISS; ISO
- Sult2a8 (sulfotransferase family 2A, dehydroepiandrosterone (DHEA)-preferring, member 8): enables, IDA PMID:33872606; ISO
- Ust (uronyl-2-sulfotransferase): enables, ISS; IEA; ISO

Genes annotated directly: enables, ISO (6):
Sult2a2, Sult2a3, Sult2a4, Sult2a5, Sult2a6, Sult2a7

GO term: 3'-phosphoadenosine 5'-phosphosulfate binding
Binding to 3'-phosphoadenosine 5'-phosphosulfate (PAPS), a naturally occurring mixed anhydride. It is an intermediate in the formation of a variety of sulfo compounds in biological systems.
Identifier: GO:0050656
Synonyms: 3'-phosphoadenosine 5'-phosphosulphate binding; 3'-phosphoadenylyl-sulfate binding; adenosine 3'-phosphate 5'-phosphosulfate binding; PAPS binding; phosphoadenosine phosphosulfate binding
Parent terms: is a adenyl ribonucleotide binding; is a anion binding; is a sulfur compound binding
